Disease: Chloride measurement
Species: Homo sapiens
Database: DisGeNET, all sources
UMLS: C0201952
Class: Laboratory Procedure

Score 0.1 to 0.3 (16):
GCKR, HLA-DRA, TBX2, HNF1A, BCAS1, SLC16A6, NFAT5, RPH3A, ARSG, CUX2, CLASP1, CEP83, WBP1L, CDKAL1, WDR72, HNF1A-AS1
